Organism: Homo sapiens
Source: Probes & Drugs

Targets (13):
- ALDH1A1 (aldehyde dehydrogenase 1 family member A1): biochemical pActivity 4.9
- ALOX12 (arachidonate 12-lipoxygenase, 12S type): biochemical pActivity 5.6
- ALOX15 (arachidonate 15-lipoxygenase): biochemical pActivity 5.9
- CYP3A4 (cytochrome P450 family 3 subfamily A member 4): biochemical pActivity 4.6
- FBXO3 (F-box protein 3): biochemical pActivity 4.65
- FFP: biochemical pActivity 4.95
- HPGD (15-hydroxyprostaglandin dehydrogenase): biochemical pActivity 4.95
- HSD17B10 (hydroxysteroid 17-beta dehydrogenase 10): biochemical pActivity 4.6
- KDM4E (lysine demethylase 4E): biochemical pActivity 4.9
- LMNA (lamin A/C): biochemical pActivity 5.45
- MAPK1 (mitogen-activated protein kinase 1): biochemical pActivity 4.4
- MAPT (microtubule associated protein tau): biochemical pActivity 5.0
- RORC (RAR related orphan receptor C): biochemical pActivity 4.9

Compound: OBTUSAQUINONE
